Curated Gene Ontology annotations of one organism
Evidence codes: EXP inferred from experiment; ISS sequence or structural similarity

5'-nucleotidase activity (molecular function, GO:0008253)
- F8S0Z7 (Snake venom 5'-nucleotidase): enables, ISS

ADP phosphatase activity (molecular function, GO:0043262)
- J3SEZ3 (Venom phosphodiesterase 1): enables, ISS
- J3SBP3 (Venom phosphodiesterase 2): enables, ISS

DNA-binding transcription factor binding (molecular function, GO:0140297)
- J3SFF6 (Eukaryotic translation initiation factor 4E): enables, ISS

L-amino-acid oxidase activity (molecular function, GO:0001716)
- O93364 (L-amino-acid oxidase): enables, EXP PMID:6067195
- F8S0Z5 (L-amino-acid oxidase): enables, ISS

L-phenylalaine oxidase activity (molecular function, GO:0106329)
- O93364: enables, EXP PMID:6067195

alpha-actinin binding (molecular function, GO:0051393)
- J3SDY1 (Alpha-actinin-1-like): enables, ISS

enzyme binding (molecular function, GO:0019899)
- J3SFF6: enables, ISS

eukaryotic initiation factor 4G binding (molecular function, GO:0031370)
- J3SFF6: enables, ISS

identical protein binding (molecular function, GO:0042802)
- J3SFF1 (Transforming growth factor beta): enables, ISS

protein homodimerization activity (molecular function, GO:0042803)
- J3SDY1: enables, ISS

transforming growth factor beta binding (molecular function, GO:0050431)
- J3SFF1: enables, ISS
- J3S599 (Serine/threonine-protein kinase receptor): enables, ISS

transforming growth factor beta receptor activity, type I (molecular function, GO:0005025)
- J3S599: enables, ISS

type I transforming growth factor beta receptor binding (molecular function, GO:0034713)
- J3SFF1: enables, ISS

type II transforming growth factor beta receptor binding (molecular function, GO:0005114)
- J3SFF1: enables, ISS

type III transforming growth factor beta receptor binding (molecular function, GO:0034714)
- J3SFF1: enables, ISS

vinculin binding (molecular function, GO:0017166)
- J3SDY1: enables, ISS

bicellular tight junction (cellular component, GO:0005923)
- J3SDY1: located in, ISS

brush border (cellular component, GO:0005903)
- J3S5H3 (Vinculin): located in, ISS

cell body (cellular component, GO:0044297)
- J3SDX9 (Actin, alpha 2, smooth muscle, aorta): located in, ISS (part of mesenchymal stem cell)
- J3SBR4 (Actin, alpha skeletal muscle): located in, ISS (part of mesenchymal stem cell)

cell leading edge (cellular component, GO:0031252)
- J3SDY1: located in, ISS

cytoplasm (cellular component, GO:0005737)
- J3SDX9: located in, ISS (part of mesenchymal stem cell)
- J3SBR4: located in, ISS (part of mesenchymal stem cell)
- J3S197 (Eukaryotic translation initiation factor 2 subunit 1): located in, ISS
- J3SFF6: located in, ISS

cytoskeleton (cellular component, GO:0005856)
- J3S3X5 (Actin, cytoplasmic 1): located in, ISS
- J3S843 (Actin, cytoplasmic 2): located in, ISS

cytosol (cellular component, GO:0005829)
- J3RYW5 (Cryptochrome-1): located in, ISS (part of retinal cone cell)

dense body (cellular component, GO:0097433)
- J3SDY1: located in, ISS
- J3S3X5: located in, ISS
- J3S843: located in, ISS

extracellular matrix (cellular component, GO:0031012)
- J3SFF1: located in, ISS

extracellular region (cellular component, GO:0005576)
- O93364: located in, EXP PMID:9703950
- J3SEZ3: located in, EXP PMID:24231107
- J3SBP3: located in, EXP PMID:24231107
- F8S0Z5: located in, EXP PMID:24231107
- J3SBP9 (Zinc metalloproteinase-disintegrin 8): located in, EXP PMID:24231107
- P24330 (Myotoxin): located in, EXP PMID:1862521
- F8S122 (Vespryn): located in, EXP PMID:24231107
- F8S114 (Thrombin-like enzyme crotalase): located in, EXP PMID:7016120; located in, EXP PMID:10348716

filopodium (cellular component, GO:0030175)
- J3SDX9: located in, ISS (part of mesenchymal stem cell)
- J3SBR4: located in, ISS (part of mesenchymal stem cell)

focal adhesion (cellular component, GO:0005925)
- J3SDY1: located in, ISS
- J3S3X5: located in, ISS
- J3S843: located in, ISS

inner dense plaque of desmosome (cellular component, GO:0090637)
- J3SDY1: located in, ISS
- J3S5H3: located in, ISS

lamellipodium (cellular component, GO:0030027)
- J3SDY1: located in, ISS
- J3SDX9: located in, ISS (part of mesenchymal stem cell)
- J3SBR4: located in, ISS (part of mesenchymal stem cell)

lateral plasma membrane (cellular component, GO:0016328)
- J3SDY1: located in, ISS

membrane (cellular component, GO:0016020)
- J3S599: located in, ISS
- F8S0Z7: located in, ISS

nucleus (cellular component, GO:0005634)
- J3S3X9 (Actin-related protein 6): located in, ISS

outer dense plaque of desmosome (cellular component, GO:0090636)
- J3SDY1: located in, ISS
- J3S5H3: located in, ISS

perinuclear region of cytoplasm (cellular component, GO:0048471)
- J3SFF6: located in, ISS

photoreceptor disc membrane (cellular component, GO:0097381)
- J3RYW5: located in, ISS (part of retinal cone cell)

photoreceptor outer segment membrane (cellular component, GO:0042622)
- J3RYW5: located in, ISS (part of retinal cone cell)

plasma membrane (cellular component, GO:0005886)
- J3S3X5: located in, ISS
- J3S843: located in, ISS
- J3S5H3: located in, ISS

sarcolemma (cellular component, GO:0042383)
- J3SDY1: located in, ISS

smooth muscle dense body (cellular component, GO:0030486)
- J3SDY1: located in, ISS

stress fiber (cellular component, GO:0001725)
- J3SDY1: located in, ISS

terminal web (cellular component, GO:1990357)
- J3SDY1: located in, ISS
- J3S5H3: located in, ISS

zonula adherens (cellular component, GO:0005915)
- J3SDY1: located in, ISS
- J3S5H3: located in, ISS

activin receptor signaling pathway (biological process, GO:0032924)
- J3S599: involved in, ISS

cardiac epithelial to mesenchymal transition (biological process, GO:0060317)
- J3S599: involved in, ISS

cell-cell junction organization (biological process, GO:0045216)
- J3SFF1: involved in, ISS

detection of hypoxia (biological process, GO:0070483)
- J3SFF1: involved in, ISS

endothelial cell activation (biological process, GO:0042118)
- J3S599: involved in, ISS

face morphogenesis (biological process, GO:0060325)
- J3SFF1: involved in, ISS

heart development (biological process, GO:0007507)
- J3S599: involved in, ISS

intracellular signal transduction (biological process, GO:0035556)
- J3S599: involved in, ISS

mesenchymal cell differentiation (biological process, GO:0048762)
- J3S599: involved in, ISS

mesenchyme migration (biological process, GO:0090131)
- J3SDX9: involved in, ISS
- J3SBR4: involved in, ISS

negative regulation of cell population proliferation (biological process, GO:0008285)
- J3SFF1: involved in, ISS

negative regulation of macrophage cytokine production (biological process, GO:0010936)
- J3SFF1: involved in, ISS

positive regulation of DNA-templated transcription (biological process, GO:0045893)
- J3SFF1: involved in, ISS
- J3S599: involved in, ISS

positive regulation of cell population proliferation (biological process, GO:0008284)
- J3SFF1: involved in, ISS

positive regulation of collagen biosynthetic process (biological process, GO:0032967)
- J3SFF1: involved in, ISS

positive regulation of endothelial cell proliferation (biological process, GO:0001938)
- J3S599: involved in, ISS

positive regulation of epithelial to mesenchymal transition (biological process, GO:0010718)
- J3SFF1: involved in, ISS

positive regulation of gene expression (biological process, GO:0010628)
- J3SDX9: involved in, ISS (has input UniProtKB:E1C3A6)
- J3S599: involved in, ISS
- J3SBR4: involved in, ISS (has input UniProtKB:E1C3A6)

protein sumoylation (biological process, GO:0016925)
- J3S1K2 (Small ubiquitin-related modifier): involved in, ISS

regulation of epithelial to mesenchymal transition (biological process, GO:0010717)
- J3S599: involved in, ISS

regulation of gene expression (biological process, GO:0010468)
- J3S599: involved in, ISS

response to cold (biological process, GO:0009409)
- J3SEJ0 (Heat shock 70 kDa protein-like protein): involved in, ISS

response to heat (biological process, GO:0009408)
- J3SEJ0: involved in, ISS

response to hypoxia (biological process, GO:0001666)
- J3SFF1: involved in, ISS

response to progesterone (biological process, GO:0032570)
- J3SFF1: involved in, ISS

salivary gland morphogenesis (biological process, GO:0007435)
- J3SFF1: involved in, ISS

sarcomere organization (biological process, GO:0045214)
- J3SDY1: involved in, ISS (occurs in skeletal muscle myoblast)

skeletal muscle fiber development (biological process, GO:0048741)
- J3SDY1: involved in, ISS (occurs in skeletal muscle myoblast)

skeletal muscle satellite cell migration (biological process, GO:1902766)
- J3S9E1 (Transforming protein RhoA-like): involved in, ISS
- J3S0P0 (Rho-related GTP-binding protein RhoC): involved in, ISS
- J3S4Z5 (Transforming protein RhoA): involved in, ISS

transforming growth factor beta receptor signaling pathway (biological process, GO:0007179)
- J3SFF1: involved in, ISS
- J3S599: involved in, ISS

venom-mediated inhibition of voltage-gated potassium channel activity (biological process, GO:0044562)
- P24330: involved in, ISS in interaction with taxon 40674 PMID:22498659

wound healing, spreading of cells (biological process, GO:0044319)
- J3S9E1: involved in, ISS
- J3S0P0: involved in, ISS
- J3S4Z5: involved in, ISS

Organism: Crotalus adamanteus
